spermatogenic failure 35
Homo sapiens, Alliance of Genome Resources disease annotations

A spermatogenic failure characterized by multiple morphologic abnormalities of the flagella resulting in severely impaired sperm motility and infertility that has material basis in homozygous or compound heterozygous mutation in the QRICH2 gene on chromosome 17q25.1.

Identifier: DOID:0111914
Synonyms: QRICH2-RELATED CONDITION; SPGF35
Parent terms: is a autosomal recessive disease; is a spermatogenic failure
Evidence codes: IAGP association of genotype and phenotype

Associated genes (1):
- QRICH2 (glutamine rich 2): implicated, IAGP
